long-chain fatty acid catabolic process (GO:0042758)
Homo sapiens, miEAA, GO Annotations indirect mature

microRNAs (60):
hsa-miR-4516 hsa-miR-3913-5p hsa-miR-769-5p hsa-miR-7110-3p hsa-miR-5703 hsa-miR-30c-1-3p hsa-miR-340-3p hsa-miR-6845-3p hsa-miR-3122 hsa-miR-6875-3p hsa-miR-124-3p hsa-miR-4728-5p hsa-miR-30b-3p hsa-miR-3689b-3p hsa-miR-2276-5p hsa-miR-4659b-3p hsa-miR-3974 hsa-miR-541-3p hsa-miR-218-5p hsa-miR-7106-5p hsa-miR-383-3p hsa-miR-4659a-3p hsa-miR-6769b-3p hsa-miR-4434 hsa-miR-7111-3p
hsa-miR-4279 hsa-miR-642a-5p hsa-miR-6788-5p hsa-miR-23a-3p hsa-miR-450a-1-3p hsa-miR-4723-3p hsa-miR-6779-5p hsa-miR-6780a-5p hsa-miR-1228-3p hsa-miR-4293 hsa-miR-26b-5p hsa-miR-96-5p hsa-miR-34b-3p hsa-miR-615-3p hsa-miR-887-5p hsa-miR-6513-5p hsa-miR-30c-2-3p hsa-miR-3689a-3p hsa-miR-6883-5p hsa-miR-4531 hsa-miR-4802-3p hsa-miR-6089 hsa-miR-6827-3p hsa-miR-4786-5p hsa-miR-15b-5p
hsa-miR-6134 hsa-miR-3689c hsa-miR-6799-5p hsa-miR-149-3p hsa-miR-3183 hsa-miR-1273h-5p hsa-miR-6849-3p hsa-miR-654-5p hsa-miR-6785-5p hsa-miR-6892-3p
